Organism: Homo sapiens
Source: Probes & Drugs

Targets (5):
- LEF: biochemical pActivity 5.1
- LMNA (lamin A/C): biochemical pActivity 5.3
- MAPT (microtubule associated protein tau): biochemical pActivity 4.55
- NPC1 (NPC intracellular cholesterol transporter 1): biochemical pActivity 5.65
- RAB9A (RAB9A, member RAS oncogene family): biochemical pActivity 5.55

Compound: PD228229
